Organism: Bos taurus
Source: Gene Ontology annotations
Aspect: biological process
Evidence codes: IEA electronic annotation

Genes annotated directly (1):
- RHOA (ras homolog family member A): involved in, IEA

GO term: beta selection
The process in which successful recombination of a T cell receptor beta chain into a translatable protein coding sequence leads to rescue from apoptosis and subsequent proliferation of an immature T cell.
Identifier: GO:0043366
Parent terms: is a T cell selection; part of alpha-beta T cell differentiation
